# ZNF611 (zinc finger protein 611)

Organism: Homo sapiens
Source: ChEA3 tissue library, prostate
Content: genes co-expressed with the factor in samples of this tissue

Co-expressed genes (300):
ZNF347, ZNF383, NIBAN3, SLC60A2, ZNF333, WHAMMP3, ZFP14, ZNF506, ASPA, ZNF382, ABRAXAS1, CTD-2245F17.3, ZNF891, AC156455.2, ZNF549, CTCFL, FAM47E, KIR3DX1, GTF2IP7, ZNF793, LRCH3, ZNF8, KLHL6, ZNF44, C5AR2,
TRIM72, TRMT9B, ZNF667, MTO1, IKZF3, MAGI2, USP49, ZNF674, KIF6, ZNF713, CCDC30, ABCA9, FAM227A, TEX9, ZNF557, CACNA1A, OLA1P3, ZC3H6, ZNF321P, GABPB2, CTD-2554C21.2, ZNF788P, CHST12, AP4S1, C2orf81,
CRYBB2P1, AGO3, GPR155, SAG, ZDHHC15, TSPAN10, DMAC2L, ZNF665, ZNF660, POU5F2, ZNF470, ITK, HCAR1, RAD51D, ZNF774, ATAD2B, DRC8, ZNF431, TRMT10B, ACTR3C, SPATA17, ZNF37A, GALR1, MACROD2, NANOG,
LRRC74B, CA5A, ZNF445, FAM221A, BAZ2B, MBD5, ZNF493, RP11-307A17.2, PDE6A, ZNF850, ZNF200, ZNF785, SLFN12L, GTF2IRD2, ACOT11, NPAP1, ZNF283, PRDM5, PLEKHA5, HYKK, SLC7A14, NPHP3, TYW5, HINFP, SLC27A5,
KLF8, ZSCAN5A, IGFL4, SBF2, EFCAB6, CYB5R5, RPS6KA5, TPH2, SCAND2P, PLA2G4C, ALG11, ACSF3, FRRS1L, CDKL5, ZNF554, ZNF844, SPATA6L, RYR3, RP11-9J18.1, ZNF101, HLA-L, ZNF773, ZNF529, ZBTB25, CACNG8,
TTC34, ZNF141, SLC1A6, SLC35E3, CTD-2311M21.2, AP3B2, RP11-551L14.4, BCAS4, ZNF154, SHC4, ZNF562, TMEM266, LRRC57, THAP6, ZNF527, HELB, L3MBTL1, RRN3P1, DLEU1, ZNF26, FOXL2NB, ZNF280D, EFHC1, NOTCH2NLA, ACSBG1,
ZNF426, CCDC125, ZBTB8B, TTC7B, ZNF483, WTIP, RP11-308D16.2, C2orf92, ZNF670-ZNF695, ZNF37BP, PGBD4, SLC25A16, RP11-455G16.1, ERVW-1, ZNF345, CCDC171, CA5B, TRIM73, AL023806.1, ANKLE1, TMC2, TCAF2, GPR137C, ADH4, TAF8,
PTCHD1, ZNF568, ARL10, AMN1, RPL32P3, B4GALNT2, LRP2BP, ICA1L, ABCA6, SLC14A2, CCDC66, RILPL1, CATSPER2, ZBTB8A, KLRD1, LTO1, CCDC32, PCDHA4, ARL17B, ZNF814, RP11-10O17.1, ZNF430, ZNF429, RP11-646I6.3, ZNF70,
SCIMP, TMEM106A, RP5-1063M23.3, MEFV, ATXN3, ZC3H12D, REV3L, HOOK3, TMEM192, ORAI2, HIF3A, SZT2, MDM4, SANBR, CHST6, LINC00680, TCF23, RP5-1000K24.2, ZNF570, AKR1B15, ATP6V0A2, CAPS2, ANKS4B, HSD17B2, GPLD1,
ZNF546, FGF13, PKD1L2, APOL4, SMAD2, SCRG1, RP11-226E21.4, CORIN, SSTR2, CCDC122, PIGL, KIAA2012, C12orf76, GPALPP1, DET1, ZNF519, DPY19L2P2, ZNF766, ADGRE2, PAPPA, MTRFR, WHAMMP2, CSF2RA, IL12RB1, XKR4,
ZNF234, ZNF626, GADL1, POC1B, CECR7, FBXL20, LRIG2, ZNF548, SYNE3, RP11-586D19.1, CFLAR, ACSM2A, ZNF675, DELEC1, CHP2, RRN3P3, CARD8, BCAS3, MYO9A, PCDHGA8, TBCK, HERC2P5, SLITRK5, ZNF439, SLC25A53,
SLC24A4, ZNF264, HERC2P8, COL28A1, RP11-111M22.2, DNAL1, PMM2, RP11-286N22.8, NRDE2, ABCC9, ZNF765, EPC1, SPEF2, C4BPB, SIGLEC10, BCLAF3, CSPG4P12, RABGAP1L, VPS53, TAC4, HLA-DQA1, ALG14, CEP43, SCN3B, ESR2
